Organism: Rattus norvegicus
Source: Gene Ontology annotations
Aspect: biological process
Evidence codes: IEA electronic annotation; ISO sequence orthology

Genes annotated directly (2):
- Abca12 (ATP binding cassette subfamily A member 12): involved in, IEA; ISO
- Cdsn (corneodesmosin): involved in, IEA; ISO

GO term: corneocyte desquamation
The delamination process that results in the shedding of a corneocyte from the surface of the epidermis.
Identifier: GO:0003336
Synonyms: epidermal desquamation
Parent terms: is a delamination; part of corneocyte development
